Organism: Rattus norvegicus
Source: Rat Genome Database disease ontology annotations
Evidence codes: ISO sequence orthology

Genes annotated directly (1):
- Fgf23 (fibroblast growth factor 23): ISO from OMIM; ISO from ClinVar PMID:11062477

Disease: Hyperphosphatemic Familial Tumoral Calcinosis 2
Identifier: DOID:9007069
Synonyms: HFTC2
Parent terms: is a hyperphosphatemic familial tumoral calcinosis
